Disease: Serum zinc measurement
Species: Homo sapiens
Database: DisGeNET, all sources
UMLS: C1318315
Class: Laboratory Procedure

Score 0.1 to 0.3 (6):
CA1, FNTB, MAX, PPCDC, NBDY, CHURC1-FNTB
